Set: abnormality of the globe
Species: Homo sapiens
Database: Harmonizome dataset GWASdb SNP-Phenotype Associations
Description: An anomaly of the eyeball. (Human Phenotype Ontology, HP_0012374)
Link: http://jjwanglab.org/gwasdb/gwasdb2/gwasdb2/go_trait/HP:0012374
Set type: phenotype
Association: gene-phenotype associations by manual GWAS curation
Measurement: genetic association by data aggregation from genome-wide association and other genetic association studies

Genes (913):
CFH, ARMS2, GABRG3, OCA2, HLA-DRA, SKIC2, CFHR4, IL23R, HTRA1, CFB, HERC2, NOTCH4, C3, STAT4, TSBP1, LPP, C2, HBB, TNXB, ATXN2, ATG16L1, BLTP1, KCNT2, CFHR1, LRRK1,
RASIP1, PLEKHA1, EHMT2, OTUD3, TCF4, ITGAM, APOC1, ERBB3, HLA-DPA1, NAA25, SYN3, BAG6, TAP2, MCCD1, PDGFRA, CARINH, HLA-F-AS1, CSMD1, ZBTB41, RNF5, CFHR5, CLEC16A, NELFE, HLA-DMB, OR51F1,
COL5A1, CD58, NKX2-3, ETS1, HS6ST3, MIR9-2HG, CETP, IFIH1, WHR1, SLIT3, KIAA0825, CTSH, HLA-DQA2, HLA-DQB2, IL13, HLA-DRB4, EVI5, SOX5, TAGAP, SMAD3, ZGPAT, SNTG1, CHSY1, F13B, DAB1,
TRAF1, TNFRSF1A, ASPM, OPCML, OR51B5, TNFSF14, AHI1, CDKAL1, TNPO3, LACC1, BTNL2, RNASEL, PUS10, TNIP1, MTOR, COL8A1, HLA-DQA1, CACNA2D1, TNFAIP3, GSDMB, LINC00578, CEP43, MST1, MMEL1, MGAT5,
LMO7, IFT54, ABO, RREB1, AGPAT1, CFHR3, BACH2, FNDC3B, LPAR1, GLIS3, TBC1D4, MTHFD1L, NKAIN2, ANKRD55, CD86, SIRPG, IL2RA, VAV2, HLA-DMA, CCR6, MSH5, CD69, SLC16A8, RBFOX1, TAFA1,
PRKD2, LOC100506023, TGFBR1, CYP24A1, CFHR2, CRB1, SLC24A3, METTL1, CDSN, KIF21B, MAML2, ADAMTS6, MCUB, SEMA3A, PSORS1C1, POU5F1, CTLA4, RAD51B, HDAC9, AKAP13, SP140, CBLB, STAT3, SRSF2, ATP2B4,
CTNND2, TENM4, APBB1IP, PTPN2, TNFSF15, PPP3CA, TCF19, CDH13, SLC30A7, TMEM248, KIF1B, CWC27, BANK1, BRD2, NCOA5, BTBD16, SPRED2, ARID5B, PPT2, TMEM132C, GRM7, ZMIZ1, TLL1, COL4A3, STAT2,
STX8, PRKN, LOC100506459, CTNNA2, PLXNA4, ITLN1, JAZF1, PSORS1C2, NCAM2, RYR2, HORMAD2, ARHGAP22, INAVA, ATXN2L, AGAP2, ETV6, SBNO2, DHX16, NDST4, ICOSLG, AGER, NCKAP5, MALT1, TIMMDC1, CD247,
PRICKLE2, NXN, MCTP2, IGF2, CD6, PHRF1, ZNF767P, DKKL1, MAPK1, ADAMTS9-AS2, SKAP2, ICOS, SYNPO, WDPCP, HLA-DPB1, WWOX, PXK, DOCK2, PLEK, PVT1, ARHGAP31, CD40, USP53, CD226, CLECL1,
SPATA2, MPV17L2, MERTK, USP37, PTPRT, ZBTB20, DSCAML1, AKAP12, C6orf15, LARGE1, ADAD1, CIMAP1B, REST, COL10A1, B3GLCT, UBASH3A, IL7R, SLC15A2, BATF, EGFL8, PAK5, CTNNA3, LOC100506047, ZFP90, MLANA,
SLC44A4, IL17REL, NR3C2, MACIR, FAM107A, NPAS3, PTPRD, ATP8A1, HLA-F, PLA2G12A, TOMM40, RPS6KB1, KCNMA1, CDH11, LOC339529, CERS2, ZBTB46, MANBA, GPC6, IL12RB2, TIMP3, PRRC2A, ABCA1, HSPA1L, EPS15L1,
VAX2, HCG22, PRKRA, PLXDC2, MYSM1, HACE1, UCHL3, LOC729173, SPEF2, LOC100294145, SAE1, GPR152, MAP2, AK5, SUMF1, SNHG28, TMEM39A, MPHOSPH9, MDGA2, MYNN, ADD3, MACROD2, POMGNT2, CLSTN2, SCN2B,
TNFRSF11A, SYK, STN1, FLT1, GPC5, ZNF433, UBXN4, NECTIN2, DNAH5, PTPRG, ARHGEF10, ZNF804A, GRB10, HERC1, PVR, TNFRSF10A, LOC284395, SCN4A, TRIM31, TMEM132D, WRN, TTLL4, CYP27C1, LY6G6F, KANK1,
MUCL3, NDFIP1, SMPDL3B, SS18, PDE4D, PTGES3, LEKR1, ASAP1, LINC01551, PDZRN4, DNAJB11, AIG1, ARHGAP42, VEPH1, CNKSR2, RAPGEF5, INSR, BICC1, FCRL3, PPARD, RPL5, RELN, SGF29, NRXN1, CTIF,
NUPR1, CS, FBXO15, ANKRD45, MOG, CDH1, KCTD7, GRK5, PLCL2, NLRP11, TRIM2, ALPK2, OSCP1, SLC8A3, TYR, C1GALT1, CHST12, EGFL6, CARMIL1, COMMD6, SGCZ, BTBD2, ADORA3, NTMT1, TIAM1,
SNHG32, DAZAP1, YY1AP1, ADCYAP1R1, EPB41L4A, TVP23B, PTN, CAP2, CYP7B1, CAPN7, TOGARAM2, LOC400655, CCDC102A, KCNE3, SUCLG2, LDB2, PCSK5, WIPF3, OBSCN, MSN, SET, MET, AXDND1, YWHAG, KLHL22,
DDC, FLJ45872, EIF2AK4, METTL16, TG, RIMS3, FRAT2, CEMIP, LINC02389, ELP2, NFIB, NUB1, NR1I2, ZNRF1, FILIP1L, KPNB1, NXPH1, IL12A, CREB5, OR51E2, GPR75-ASB3, OSBPL6, PCSK2, LOC728755, KAZN,
TMPRSS9, THSD7B, SAMD12, CLIC5, POPDC3, VTI1A, POU2F3, MALRD1, FHIT, SKA1, DOK5, SULT1A2, GLI3, DDX39B, PRKAG3, MAST2, NUDT8, HSDL1, IMMP2L, MSRB3, AKAP11, SPAG16, DIS3L2, MTG2, NRXN3,
CDH18, PCDH7, GRIN2B, SNORD48, PAN2, DYSF, DIPK1A, CACNA1C, KRT74, ELMO1, ERBB4, PHACTR2, TRIM10, TOMM34, GJA8, SDCBP2, SLC27A2, CNNM1, FSTL5, ARL15, MYO16, MTA1, SGCA, SLC9C2, SCGB2A2,
INHBC, PLEKHA6, GNB3, USP5, SLC24A5, DARS2, KLHL20, CHCT1, MAP3K19, AIP, CLDN14, NAPEPLD, ROBO1, SAPCD1, LINC00477, RNF213, USH2A, PARD3B, NAA30, FAM53B, TNKS, ADAMTS17, MARCHF1, CAMK2D, EFNA5,
CNTNAP4, LHFPL6, GRAMD1B, MFSD11, PTGES, CNDP2, TPI1, DGKQ, NDST3, DPPA2, PKIA, HEMK1, RBMS3, ADCY2, ASTN2, CCHCR1, MAML3, CYFIP1, GATC, UNC13C, ALDH1A2, ABCA4, EVA1A, HSD17B2, CD300A,
IFNGR1, TRMT13, ZNF423, CIAPIN1, LIPC, DTHD1, ANTXR1, NSD1, SLC38A7, CASK, COL27A1, PAX9, MAGI1, HDAC4, DPP10, LRRC23, STON2, DCC, NPHS2, MTUS1, DENND1A, KDM7A, ERG, TGFBR3, LRRC4C,
ANKRD26P3, PPP2R2C, PPM1H, GRIK1, NRG1, TSNARE1, SVIL, GALNT17, FRMD4B, SLC35A3, E2F5, PDE4B, MAGEB10, TBX10, KCNK17, TNP2, LRP1B, NEDD4L, TNS1, TRAPPC9, MTMR10, LOC388210, MEIS1, ST6GALNAC3, CACNB4,
CPVL, MUC22, HNMT, PTCHD1-AS, ANKRD16, CPE, PLCB1, PACRG, RFX8, POLR2C, NPSR1, DAOA-AS1, SEZ6L, KSR2, TSHZ2, RNF125, ARHGEF12, STAC, CADM2, MUC21, CLUL1, AIF1, IGFBP7, GRID2, CRACD,
KLF12, DNER, YOD1, CEP135, DNAI3, CPNE4, LY6G5C, AGL, RRP1, PFKL, AACS, PIK3R5, RETREG1, AATF, FSIP1, HNRNPUL1, RIN2, NKAIN3, BABAM2, C8B, CNTN1, SLC9A9, ARHGEF3, TRIM26, ASB3,
TNFRSF10A-DT, PADI1, MAP2K1, PBX1, APOM, DNAAF4, A2ML1, CAMK4, PLXNA2, OR13D1, TMEM45A, CNTN6, SERPINF2, ROBO2, POLR2B, OSBP2, TNFRSF13B, IL6, NCF4, EPHA6, SFSWAP, LOC158435, ZDHHC19, RPS6KA1, FMN1,
ARHGAP17, VWA8, RPTOR, DSP, NALF1, DGKB, FXYD1, CHST11, ABCC4, EGFR, ZFP69, FAM177B, INPP4B, IL7, RAB3B, GART, CACNA1E, ADAMTS5, TBCA, SLC25A37, EPHB1, HNRNPLL, LRRTM4, RRP1B, RMDN2,
ZNF622, ALK, LOC648987, NOD1, OR1Q1, SGSM2, PCDH9, LOC400682, ARMC9, CPAMD8, GFI1, KDM4C, AGBL1, TSPAN16, ASIC2, ZNF329, ABL1, IRAK2, SLC14A2, GRIK4, LTBP1, GIMAP1-GIMAP5, NOL10, HIVEP3, CENPM,
PHLPP1, CHODL, CAMK1D, RSPO2, LOC400927, GDNF, LINC01587, AOAH, FAM204A, KLHL29, PRAMEF12, NID1, NCOA1, C1QB, ITGA9, ATP6V0A4, SUSD3, PFKFB2, SORBS2, SYT17, RTF2, CADPS2, DCLK1, FBXO32, DXO,
USP8, HPGDS, ADAM23, PCMTD1, ANP32CP, DIS3L, DNM3, COL19A1, JAKMIP1, PXDNL, TEX9, DHRS3, UNC5B, PTGER3, ODAD2, SH3BP5, WWC1, ZBP1, LOC643770, TCF7, ITGA8, DEPTOR, CNBD1, TRIM67, GFOD1,
ICAM3, CEMIP2, MCC, LIMCH1, LOC100128714, NAV2, RFC2, DPP8, MEP1A, KLHL3, PTPRM, COL26A1, TNIP2, ZDHHC21, RUFY3, TRIM62, ALDH2, KIAA1549L, ACP3, RNF212, PDE10A, GNPTAB, CNOT11, GBE1, PDZD2,
ERC2, TDO2, CDK6, FOCAD, LAMP5, PADI4, FXYD3, MYO19, TTYH2, ITPR1, LOC349160, SLC6A5, TMEM201, PROM1, ZW10, RIMS1, TCP11, CAPN2, PTPRN2, MBTPS1, CFAP47, RYBP, HAPLN1, COL25A1, GRAMD2B,
TSPEAR, USP28, TANGO6, ADAM12, TANC1, MAK, STK40, ABCA13, PDE3B, IVD, GRIA4, KALRN, COX6B1, SCN9A, GUCA1C, MKKS, SMARCA2, COPB1, CNOT1, ALMS1, ZNF704, VIT, DDA1, ADAM18, SULF1,
MAP4K4, PARL, KCNIP1, SPOCK1, TNR, FAM193A, SASH1, ZNF30, TCN2, SPTA1, DCDC2, ZNF792, ANKRD12, ETV1, PRELID2, TACC2, USO1, ITGAE, PAPPA2, LOC100288798, ERAL1, HEPHL1, ZC3H4, GRSF1, ICA1L,
EDIL3, ELOVL6, HSPA8, ADGRL3, RLF, CHLSN, NAGA, ATXN1, MXD1, TBCD, HDGFL3, ENOX1, USP44, DIAPH1, CNTN5, ARL6IP5, ZNF516, RIN3, OTOGL, CYB5B, ALG6, C8orf34, ROCK1, SV2C, STPG2,
LOC440600, ANPEP, SLC47A2, CASS4, RNF181, TRAF3IP2-AS1, KLRB1, FAM222B, MLX, FAM117B, VPS4B, CELA3A, CRX, BPTF, CCDC33, AAK1, HLTF, SCN7A, MRPL30, DSCAM, PLA2G4C, NRG3, TRAF4, LIN7B, CDKL2,
ANGEL2, STK39, KNSTRN, DBF4, FAM171A1, QSER1, CCDC102B, KDM4B, CEP192, AGPAT2, KCNJ6, FER1L6-AS1, SLC25A40
